# GAGGGAU

Organism: Mus musculus
Source: miEAA, miRBase Seed family mature

microRNAs (1):
mmu-miR-7039-5p
